Transcription factor: ZNF26 (zinc finger protein 26)
Species: Homo sapiens
Database: ChEA3 tissue library, fibroblast
Content: genes co-expressed with the factor in samples of this tissue

Co-expressed genes (300):
HNRNPA1P54, PPARA, SHOX, TPH1, DNASE1, RBM22P2, PLCE1, SLC2A4, RP4-569D19.5, CD47, PLEKHA3, GDPGP1, ZNF333, MACC1, RP5-994D16.11, FGF8, ARID3A, FAM184B, FGF12, EYA1, RP11-93O17.2, PGBD4, ERCC4, ZNF268, PLD5,
HLA-DQA1, TIMM50, ZNF70, CADPS, DCUN1D3, BCDIN3D, ZNF397, TRIM41, RAB11FIP1, GPM6A, PCDHB1, SPATA17, SYT14, ANK3, MARVELD3, CNR2, RP11-113I24.1, CCR4, NEUROD1, PPM1N, KIAA1210, CNKSR2, TOX4, MIA2, BTBD7P1,
EFR3B, GPR85, ZNF578, ZNF506, TRIM72, GRIN2A, C16orf54, RP11-43P5.1, ZDHHC15, HSPA1B, SULT1A1, LIPH, HIF3A, LRRC37A, PTGIR, PCDH9, SLITRK5, STRIP2, ZNF652, TTC7B, LLNLF-187D8.1, SRCIN1, ZNF527, TIAL1, DPP6,
MTHFD2P1, PDE11A, ZNF100, TNFRSF13C, TRPM4, PCDHGA10, HMGN1P14, TIPE1, PAK3, KCNJ3, RHD, RPGRIP1, WIPF3, SLITRK4, BTBD9, LANCL3, FBXL17, RAD51C, PCDH17, HAUS5, U2AF1L4, SPATA4, UBTFL9, ARHGEF26, SPINT2,
PIAS2, CD226, RP11-38O23.4, ZNF891, MYOG, KCNMB1, RAB12, RP11-473P24.2, EMP2, ADH6, ANKS1B, PDGFA, WNT3, TNRC6B, RNASEH2B, PAX5, FGF18, GPR35, ZSWIM1, XKR4, SCUBE1, RP11-229P13.2, C10orf67, GRM3, EFCAB11,
ELAVL3, SCYL3, MAFF, MON1B, STARD9, CELF4, PRRG3, ACSF3, AC073055.2, CHST5, LTB4R, KLHL33, FOXP1, LMOD3, GPLD1, CFAP157, DAAM1, PDZD7, GPATCH2, FMR1, KLHL30, RP11-334E6.2, RPS6KA5, SLC3A1, RSRC1,
AMER3, TNFRSF25, RP11-10O17.1, VAMP2, RP11-503N18.5, L2HGDH, PPIL6, SLC29A4, KLRD1, ERBB3, ITGAX, CACNA1D, USP49, MPZL3, ADNP, PER2, ZNF320, TRIM38, RP11-354K4.1, MLLT3, CACNA1A, RPSAP48, COL19A1, ME2, ZBTB20,
SDC3, CDKAL1, FAM110B, IL5RA, H2BC26, DAW1, MOGAT3, RAD52, CTD-2369P2.10, SUZ12P1, RUNX3, PRCP, FAM107A, WIPF2, SENP2, DNMT3A, GPALPP1, REXO1L1P, PARD6B, FBXO48, CCDC180, USF1, DR1, AP1M1, KCNJ15,
KYNU, AC000367.1, NEGR1, AVL9, PRRT2, HNRNPA1P40, HOMER2, ZNF280B, CAMK2B, RP11-451G4.2, FADS3, METTL16, METTL2A, SLC25A48, STK31, PTAFR, ZNF546, PIGX, CACNG2, DENND4A, EML6, MYO9A, CRPPA, CARD8, PCNX2,
MS4A2, NMD3, AHDC1, KANK1, TTC39C, SLC26A4, ZBTB25, FFAR2, C4orf36, CTSLP2, CCNI2, LRP2, MMACHC, TTC28, UNC80, CA5A, ICA1L, CSMD1, EMX2, RRN3P3, AC083899.1, ZNF570, RGS9, KLF2P4, ANKRD13D,
PHF2P2, RSKR, RREB1, ASRGL1, NTNG1, ZNF778, GTF2IP13, KCNB1, GABBR2, SRSF4, MRPS23, GJD2, MGAT4C, CHST12, NPFFR1, RBM23, SERAC1, SH2D3A, PCDHA4, HEPACAM, MDGA2, CADM2, ALG14, RP11-694O4.1, LRRC4C,
RBFOX3, OTUD7B, NEK5, PXMP4, CCNC, SFI1, ZC3H11D, AL513523.1, AL513523.2, HSP90AB7P, NOX4, ZNHIT1, STAG2, CEP41, RNF168, SIX3, METTL21A, TFDP2, VTI1BP1, OR5H1, OR6C2, MARVELD2, ABC7-42418200C9.1, HDHD3, RP11-44M6.3
